Organism: Mus musculus
Source: MSigDB 2026.2.Mm, Mammalian Phenotype Ontology

Members (60):
Ankfn1, Atp2b2, Bdnf, Cacng2, Cars2, Cdh23, Celsr1, Chd7, Cimap1d, Clic5, Clrn1, Col2a1, Cox10, Drd3, Efnb2, Elmod1, Ephb2, Eya1, Gfi1, Grxcr1, Hpd, Jag1, Kcne1, Kcnq1, Maoa,
Mir96, Myo15a, Myo6, Myo7a, Nalf2, Naxd, Nisch, Pcdh15, Pcdh20, Phex, Pjvk, Pou3f4, Pou4f3, Ppfia2, Pstk, Rbpjl, Scn1a, Serpinb12, Sipa1, Slc12a2, Slc26a4, Sox2, Sptbn4, Tbx1, Timm8a2,
Tmie, Tomt, Trim44, Ubald1, Unc5c, Ush1c, Vac14, Wfs1, Whrn, Zeb1

Gene list: MP_HEAD_BOBBING
repetitive up and down movement of the head
Exact source: MP:0001410
